Organism: Homo sapiens
Source: DisGeNET, all sources
Class: Disease or Syndrome

Score below 0.1, mostly text-mined (29):
DST, INHA, SIT1, ABCA4, CPM, CTAA1, CTLA4, GNA12, IL10, LNPEP, LTB, SERPINB6, RPS19, TNF, TSC1, TSC2, URI1, HACD1, GDF15, CAP1, GNLY, SORBS1, CILK1, BRD4, RMC1,
RHOF, RNF34, LRSAM1, EMB

Disease: Extensively Drug-Resistant Tuberculosis
UMLS: C1827301
